Organism: Homo sapiens
Source: Enrichr library Virus-Host PPI P-HIPSTer 2020
Set type: human proteins that interact, or are predicted to interact, with a virus or viral protein
Resource: http://phipster.org/

Genes (37):
TREM2, CD244, YWHAG, GPA33, IGSF8, CD4, SFN, JAML, IGSF3, VSTM2B, CD8A, GRB2, YWHAH, CD8B, CD96, STAT3, VPREB3, CTLA4, YWHAZ, SIRPB2, CD101, YWHAB, SRC, VCAM1, IGSF9,
HAPLN1, MPZL1, YWHAE, MXRA8, YWHAQ, CD7, SIRPB1, TRGV3, SCN2B, VHL, HAPLN2, SIRPA

Gene list: Cowpox virus CPXV099 protein (gene: CPXV099 CDS)
